Disease: Hyperreflexia in upper limbs
Species: Homo sapiens
Database: DisGeNET, all sources
UMLS: C1843175
Class: Finding

Score 0.1 to 0.3 (16):
CAPN1 HSPD1 KIF5A MT-TT ALDH18A1 RTN2 SDHA SDHB SDHD SPAST ERLIN2 ATP13A2 IRF2BPL REEP1 VPS37A SDHAF1
